# Elevated expression in Gastric chief cells (cell type)

Organism: Homo sapiens
Source: Human Protein Atlas

Genes (332):
- MT1H: (cell type enhanced, 1371.6 nCPM)
- PIK3C2G (phosphatidylinositol-4-phosphate 3-kinase catalytic subunit type 2 gamma): (cell type enhanced, 910.8 nCPM)
- CMC4: (cell type enhanced, 13.1 nCPM)
- TRAPPC2B: (cell type enhanced, 7.6 nCPM)
- PET100: (cell type enhanced, 321.1 nCPM)
- GPER1: (cell type enhanced, 32.8 nCPM)
- TSPAN8: (cell type enhanced, 997.0 nCPM)
- BCL2L15: (cell type enhanced, 43.7 nCPM)
- MT1G: (cell type enhanced, 24750.3 nCPM)
- VWA2: (cell type enhanced, 53.5 nCPM)
- IGKV6-21: (cell type enhanced, 2.2 nCPM)
- ENSG00000273155: (cell type enhanced, 2.2 nCPM)
- PLPP5: (cell type enhanced, 180.2 nCPM)
- COX6A1: (cell type enhanced, 170.4 nCPM)
- LRRC26: (cell type enhanced, 131.0 nCPM)
- RPS17: (cell type enhanced, 3360.2 nCPM)
- SOWAHA: (cell type enhanced, 19.7 nCPM)
- MIF: (cell type enhanced, 823.4 nCPM)
- IGLV3-10 (immunoglobulin lambda variable 3-10): (group enriched, 6.6 nCPM)
- IGHV3OR16-13: (cell type enhanced, 1.1 nCPM)
- SLC27A4: (cell type enhanced, 310.1 nCPM)
- FAM3B: (cell type enhanced, 292.7 nCPM)
- RAB4A: (cell type enhanced, 342.9 nCPM)
- B4GALNT2: (cell type enhanced, 32.8 nCPM)
- PRSS16 (serine protease 16): (cell type enhanced, 41.5 nCPM)
- NDUFV2: (cell type enhanced, 88.5 nCPM)
- EPHB3 (EPH receptor B3): (cell type enhanced, 64.4 nCPM)
- PDX1: (cell type enhanced, 3.3 nCPM)
- GPRC5C: (cell type enhanced, 217.3 nCPM)
- UGT2B15 (UDP glucuronosyltransferase family 2 member B15): (cell type enhanced, 29.5 nCPM)
- TCEA3: (cell type enhanced, 122.3 nCPM)
- ZNF548: (cell type enhanced, 1.1 nCPM)
- TOMM5: (cell type enhanced, 73.2 nCPM)
- SMIM22: (cell type enhanced, 976.3 nCPM)
- SIM2 (SIM bHLH transcription factor 2): (cell type enhanced, 40.4 nCPM)
- PGA3: (cell type enriched, 2959.5 nCPM)
- CLN8: (cell type enhanced, 1.1 nCPM)
- IGKV1D-16: (group enriched, 1.1 nCPM)
- TMEM52: (cell type enhanced, 30.6 nCPM)
- MT1X: (cell type enhanced, 7302.6 nCPM)
- KAZALD1: (cell type enhanced, 25.1 nCPM)
- CTSE (cathepsin E): (cell type enhanced, 193.3 nCPM)
- ENSG00000279073: (cell type enhanced, 8.7 nCPM)
- CYSTM1: (cell type enhanced, 3255.4 nCPM)
- ENSG00000285526: (cell type enhanced, 2.2 nCPM)
- GATA5: (cell type enhanced, 28.4 nCPM)
- EIF4EBP3: (cell type enhanced, 29.5 nCPM)
- TRIM43: (cell type enhanced, 1.1 nCPM)
- SLC43A1: (cell type enhanced, 43.7 nCPM)
- FOXA3: (cell type enhanced, 50.2 nCPM)
- MYMX: (cell type enhanced, 3.3 nCPM)
- NME1-NME2: (cell type enhanced, 4.4 nCPM)
- A4GNT: (group enriched, 27.3 nCPM)
- ADH1C: (cell type enhanced, 52.4 nCPM)
- POTEA (POTE ankyrin domain family member A (gene/pseudogene)): (cell type enhanced, 1.1 nCPM)
- USP29: (cell type enhanced, 1.1 nCPM)
- ANAPC13: (cell type enhanced, 207.5 nCPM)
- CD8B2: (cell type enhanced, 1.1 nCPM)
- LEPR: (cell type enhanced, 252.3 nCPM)
- IGHV1-46 (immunoglobulin heavy variable 1-46): (group enriched, 4.4 nCPM)
- FOXA2: (cell type enhanced, 65.5 nCPM)
- GFUS: (cell type enhanced, 131.0 nCPM)
- MRPL53: (cell type enhanced, 16.4 nCPM)
- ZNF700: (cell type enhanced, 2.2 nCPM)
- RPS4Y1: (cell type enhanced, 821.2 nCPM)
- MISP3: (cell type enhanced, 24.0 nCPM)
- ANKRD22: (cell type enhanced, 193.3 nCPM)
- TMEM141: (cell type enhanced, 55.7 nCPM)
- OOEP: (cell type enhanced, 1508.1 nCPM)
- MRPS17: (cell type enhanced, 16.4 nCPM)
- IGHV4-34: (group enriched, 7.6 nCPM)
- IGKV1-16: (group enriched, 2.2 nCPM)
- C18orf32: (cell type enhanced, 139.8 nCPM)
- HIGD2A: (cell type enhanced, 57.9 nCPM)
- IER3IP1: (cell type enhanced, 49.1 nCPM)
- SSTR1: (cell type enhanced, 15.3 nCPM)
- PXMP2: (group enriched, 40.4 nCPM)
- RGMB: (cell type enhanced, 117.9 nCPM)
- MRPL12: (cell type enhanced, 32.8 nCPM)
- LIMD2: (cell type enhanced, 2.2 nCPM)
- POPDC3: (cell type enhanced, 20.7 nCPM)
- MMP1: (cell type enhanced, 48.1 nCPM)
- ACY3: (cell type enhanced, 24.0 nCPM)
- RPL22: (cell type enhanced, 988.3 nCPM)
- TRIM49C: (cell type enhanced, 1.1 nCPM)
- LYSET: (cell type enhanced, 2.2 nCPM)
- MYRF: (cell type enhanced, 76.4 nCPM)
- CDK5RAP3: (cell type enhanced, 47.0 nCPM)
- IGLV3-25: (cell type enhanced, 12.0 nCPM)
- PAIP2B: (cell type enhanced, 127.8 nCPM)
- IGLV1-51: (group enriched, 2.2 nCPM)
- ARHGDIG: (cell type enhanced, 52.4 nCPM)
- SLC39A4: (cell type enhanced, 56.8 nCPM)
- CHRM3: (cell type enhanced, 458.7 nCPM)
- VKORC1: (cell type enhanced, 4.4 nCPM)
- GATA4: (cell type enhanced, 10.9 nCPM)
- MIA (MIA SH3 domain containing): (group enriched, 91.7 nCPM)
- NUTM2A: (cell type enhanced, 1.1 nCPM)
- B3GAT1: (cell type enhanced, 45.9 nCPM)
- ENSG00000288053: (cell type enhanced, 1.1 nCPM)
- PGC: (cell type enriched, 125641.8 nCPM)
- IGHV3-11: (group enriched, 3.3 nCPM)
- PDIA2: (group enriched, 579.9 nCPM)
- OCIAD2: (cell type enhanced, 314.5 nCPM)
- TFAP4: (cell type enhanced, 28.4 nCPM)
- FBP2: (cell type enhanced, 68.8 nCPM)
- ARHGEF35: (cell type enhanced, 4.4 nCPM)
- PSMD9: (cell type enhanced, 38.2 nCPM)
- IGKV3D-20: (cell type enhanced, 4.4 nCPM)
- OR51D1: (cell type enhanced, 1.1 nCPM)
- SMIM38: (cell type enhanced, 1.1 nCPM)
- RPL36A: (cell type enhanced, 1408.7 nCPM)
- IGHV4-59: (cell type enhanced, 16.4 nCPM)
- WDR74: (cell type enhanced, 161.6 nCPM)
- SEC62 (SEC62 preprotein translocation factor): (cell type enhanced, 991.6 nCPM)
- GGT1: (cell type enhanced, 15.3 nCPM)
- SLC9A4: (cell type enhanced, 134.3 nCPM)
- PSAT1: (cell type enhanced, 77.5 nCPM)
- ZNF503: (cell type enhanced, 2.2 nCPM)
- HTR1E: (cell type enhanced, 66.6 nCPM)
- ENSG00000258529: (cell type enhanced, 1.1 nCPM)
- IGLV1-40: (cell type enhanced, 5.5 nCPM)
- RPS28: (cell type enhanced, 9108.8 nCPM)
- RPS29: (cell type enhanced, 6581.8 nCPM)
- IGKV1-17: (cell type enhanced, 2.2 nCPM)
- JMJD7-PLA2G4B: (cell type enhanced, 3.3 nCPM)
- CLDN18: (cell type enhanced, 400.8 nCPM)
- RNASEK-C17orf49: (cell type enhanced, 6.6 nCPM)
- FMO5: (cell type enhanced, 214.0 nCPM)
- NOTO: (cell type enhanced, 1.1 nCPM)
- C2CD4B: (cell type enhanced, 78.6 nCPM)
- CXCL17: (cell type enhanced, 1910.0 nCPM)
- GABARAP (GABA type A receptor-associated protein): (cell type enhanced, 340.7 nCPM)
- ADM2: (cell type enhanced, 12.0 nCPM)
- CREB3L1: (cell type enhanced, 120.1 nCPM)
- KRTCAP2 (keratinocyte associated protein 2): (cell type enhanced, 286.1 nCPM)
- IGHV4-39: (group enriched, 8.7 nCPM)
- PGA4: (cell type enriched, 86.3 nCPM)
- CYB561D2: (cell type enhanced, 1.1 nCPM)
- ZNF585A: (cell type enhanced, 3.3 nCPM)
- ENSG00000281613: (cell type enhanced, 1.1 nCPM)
- ZNF511: (cell type enhanced, 20.7 nCPM)
- NLE1: (cell type enhanced, 20.7 nCPM)
- NR0B2: (cell type enhanced, 28.4 nCPM)
- ANXA10 (annexin A10): (cell type enhanced, 354.9 nCPM)
- LIPF: (cell type enhanced, 139374.4 nCPM)
- POU2AF1: (cell type enhanced, 105.9 nCPM)
- NBPF12: (group enriched, 564.6 nCPM)
- ENSG00000290318: (cell type enhanced, 4.4 nCPM)
- ENSG00000273047: (cell type enhanced, 13.1 nCPM)
- KCNE2 (potassium voltage-gated channel subfamily E regulatory subunit 2): (group enriched, 772.1 nCPM)
- LRRC31: (cell type enhanced, 52.4 nCPM)
- C6orf58: (cell type enhanced, 83.0 nCPM)
- PRR15L: (cell type enhanced, 67.7 nCPM)
- HINT2: (cell type enhanced, 21.8 nCPM)
- ENSG00000267261: (cell type enhanced, 13.1 nCPM)
- TMEM229A: (cell type enhanced, 3.3 nCPM)
- DCUN1D3: (cell type enhanced, 1.1 nCPM)
- VSIG1: (cell type enhanced, 105.9 nCPM)
- RPS27L (ribosomal protein S27 like): (cell type enhanced, 997.0 nCPM)
- APOBEC3D: (cell type enhanced, 3.3 nCPM)
- FUT9: (cell type enhanced, 597.4 nCPM)
- BPIFB4: (cell type enhanced, 2.2 nCPM)
- FKBP1C: (cell type enhanced, 1.1 nCPM)
- IRX2 (iroquois homeobox 2): (cell type enhanced, 173.6 nCPM)
- FCRL4: (group enriched, 1.1 nCPM)
- IGKV1-9: (group enriched, 10.9 nCPM)
- GNRH2 (gonadotropin releasing hormone 2): (cell type enhanced, 10.9 nCPM)
- IGLV1-36: (cell type enhanced, 1.1 nCPM)
- PHETA2: (cell type enhanced, 2.2 nCPM)
- MT1F: (cell type enhanced, 2657.0 nCPM)
- GSC: (cell type enhanced, 4.4 nCPM)
- TMED6: (group enriched, 237.0 nCPM)
- ACP5: (cell type enhanced, 65.5 nCPM)
- AMELY: (cell type enhanced, 1.1 nCPM)
- RPP21: (cell type enhanced, 39.3 nCPM)
- SOX2: (cell type enhanced, 1.1 nCPM)
- POLR2J3 (RNA polymerase II subunit J3): (cell type enhanced, 1.1 nCPM)
- PAM16: (cell type enhanced, 21.8 nCPM)
- GPR150: (cell type enhanced, 6.6 nCPM)
- DAZ1: (cell type enhanced, 1.1 nCPM)
- IGLV3-19: (group enriched, 21.8 nCPM)
- IGHV1-58: (cell type enhanced, 1.1 nCPM)
- PDILT: (group enriched, 69.9 nCPM)
- GOLGA8R: (cell type enhanced, 1.1 nCPM)
- IGHV2-5: (cell type enhanced, 6.6 nCPM)
- FOXA1 (forkhead box A1): (cell type enhanced, 134.3 nCPM)
- LBX2: (cell type enhanced, 6.6 nCPM)
- SRMS: (cell type enhanced, 19.7 nCPM)
- IGLV2-11: (group enriched, 13.1 nCPM)
- KCNE4: (cell type enhanced, 88.5 nCPM)
- CCKBR: (group enriched, 53.5 nCPM)
- PGA5: (cell type enriched, 53221.2 nCPM)
- PTH: (cell type enhanced, 2.2 nCPM)
- OR52N2: (cell type enhanced, 1.1 nCPM)
- NDUFB1: (cell type enhanced, 896.6 nCPM)
- VSIG2: (cell type enhanced, 345.1 nCPM)
- SLC12A2: (cell type enhanced, 741.5 nCPM)
- SYNJ2BP (synaptojanin 2 binding protein): (cell type enhanced, 2.2 nCPM)
- SP5: (cell type enhanced, 12.0 nCPM)
- ENSG00000268790: (cell type enhanced, 1.1 nCPM)
- IL26: (cell type enhanced, 3.3 nCPM)
- COX14: (cell type enhanced, 91.7 nCPM)
- LBHD2: (cell type enhanced, 2.2 nCPM)
- SMIM26: (cell type enhanced, 294.9 nCPM)
- BARX1 (BARX homeobox 1): (cell type enhanced, 2.2 nCPM)
- LYRM9: (cell type enhanced, 3.3 nCPM)
- GALNT12: (cell type enhanced, 103.7 nCPM)
- IGKV3-11: (cell type enhanced, 6.6 nCPM)
- LSM5: (cell type enhanced, 442.3 nCPM)
- PYCR1 (pyrroline-5-carboxylate reductase 1): (cell type enhanced, 68.8 nCPM)
- ENSG00000251569: (cell type enhanced, 2.2 nCPM)
- IL37: (cell type enhanced, 1.1 nCPM)
- IGLV3-16: (cell type enhanced, 1.1 nCPM)
- RPL17: (cell type enhanced, 873.6 nCPM)
- RPL39 (ribosomal protein L39): (cell type enhanced, 4017.7 nCPM)
- TMEM205: (cell type enhanced, 100.5 nCPM)
- LIPM (lipase family member M): (cell type enhanced, 1.1 nCPM)
- INSM2: (cell type enhanced, 1.1 nCPM)
- BHLHA15 (basic helix-loop-helix family member a15): (cell type enhanced, 32.8 nCPM)
- FMOD (fibromodulin): (cell type enhanced, 168.2 nCPM)
- NMRAL1: (cell type enhanced, 59.0 nCPM)
- DNAJC25-GNG10 (DNAJC25-GNG10 readthrough): (cell type enhanced, 7.6 nCPM)
- GPR160: (cell type enhanced, 338.5 nCPM)
- IGLV4-69: (group enriched, 9.8 nCPM)
- ARL6IP4 (ARF like GTPase 6 interacting protein 4): (cell type enhanced, 76.4 nCPM)
- MATCAP2: (cell type enhanced, 104.8 nCPM)
- KDELR3: (cell type enhanced, 56.8 nCPM)
- GCSH: (cell type enhanced, 8.7 nCPM)
- TMEM92: (cell type enhanced, 80.8 nCPM)
- MT2A: (cell type enhanced, 9168.9 nCPM)
- NEDD8: (cell type enhanced, 150.7 nCPM)
- COX16: (cell type enhanced, 93.9 nCPM)
- RAB13: (cell type enhanced, 10.9 nCPM)
- CHURC1: (cell type enhanced, 134.3 nCPM)
- TMED2: (cell type enhanced, 670.5 nCPM)
- IGLV7-43: (cell type enhanced, 1.1 nCPM)
- SPDEF (SAM pointed domain containing ETS transcription factor): (cell type enhanced, 113.6 nCPM)
- CREB3L4: (cell type enhanced, 73.2 nCPM)
- CYP4X1: (cell type enhanced, 67.7 nCPM)
- SERPINA4 (serpin family A member 4): (cell type enhanced, 2.2 nCPM)
- PIGP: (cell type enhanced, 191.1 nCPM)
- EXOC3L4: (cell type enhanced, 21.8 nCPM)
- MUC6: (cell type enhanced, 18.6 nCPM)
- PTGER2: (cell type enhanced, 33.9 nCPM)
- XYLT2: (cell type enhanced, 159.4 nCPM)
- CHIA: (group enriched, 740.4 nCPM)
- EFNA4: (cell type enhanced, 1.1 nCPM)
- IGHV7-81: (group enriched, 1.1 nCPM)
- RHOBTB1: (cell type enhanced, 330.9 nCPM)
- VMAC: (cell type enhanced, 5.5 nCPM)
- AGR2: (cell type enhanced, 2238.7 nCPM)
- RNASE4: (cell type enhanced, 122.3 nCPM)
- HABP2 (hyaluronan binding protein 2): (cell type enhanced, 27.3 nCPM)
- MT1M: (cell type enhanced, 1459.0 nCPM)
- OR11G2: (cell type enhanced, 1.1 nCPM)
- SELENOH: (cell type enhanced, 131.0 nCPM)
- ARL14EPL: (cell type enhanced, 5.5 nCPM)
- PRRT1B: (cell type enhanced, 5.5 nCPM)
- SBSPON: (cell type enhanced, 63.3 nCPM)
- NDUFA13 (NADH:ubiquinone oxidoreductase subunit A13): (cell type enhanced, 412.8 nCPM)
- EPN3: (cell type enhanced, 31.7 nCPM)
- ARPC1A: (cell type enhanced, 86.3 nCPM)
- IGHV4-61: (group enriched, 1.1 nCPM)
- AC004556.3: (cell type enhanced, 30.6 nCPM)
- IGLV1-44 (immunoglobulin lambda variable 1-44): (cell type enhanced, 13.1 nCPM)
- RPL41: (cell type enhanced, 10053.4 nCPM)
- CYB5R5: (cell type enhanced, 4.4 nCPM)
- TMBIM4: (cell type enhanced, 364.7 nCPM)
- SLC38A5: (cell type enhanced, 44.8 nCPM)
- DDX19B: (cell type enhanced, 10.9 nCPM)
- SLC9A2: (cell type enhanced, 120.1 nCPM)
- HIGD1A: (cell type enhanced, 13.1 nCPM)
- FPGT-TNNI3K: (cell type enhanced, 1.1 nCPM)
- TFPT: (cell type enhanced, 65.5 nCPM)
- ATP6V1G1: (cell type enhanced, 1089.9 nCPM)
- LEPROT: (cell type enhanced, 10.9 nCPM)
- RPS25: (cell type enhanced, 3153.8 nCPM)
- CA9: (cell type enhanced, 287.2 nCPM)
- PMF1 (polyamine modulated factor 1): (cell type enhanced, 9.8 nCPM)
- BEX5: (cell type enhanced, 133.2 nCPM)
- NPDC1: (cell type enhanced, 103.7 nCPM)
- OR10H5: (cell type enhanced, 1.1 nCPM)
- SOX21: (cell type enhanced, 16.4 nCPM)
- TMEM256: (cell type enhanced, 298.1 nCPM)
- CISD3: (cell type enhanced, 57.9 nCPM)
- TMEM97: (cell type enhanced, 280.7 nCPM)
- ANKRD39: (cell type enhanced, 13.1 nCPM)
- HMGCS2: (cell type enhanced, 196.6 nCPM)
- TNFSF12-TNFSF13: (cell type enhanced, 1.1 nCPM)
- CNTD1: (cell type enhanced, 55.7 nCPM)
- IGFBP2: (cell type enhanced, 681.4 nCPM)
- E2F8: (cell type enhanced, 16.4 nCPM)
- KIF26A: (cell type enhanced, 9.8 nCPM)
- SEC61G: (cell type enhanced, 1047.3 nCPM)
- PBLD: (cell type enhanced, 99.4 nCPM)
- ENSG00000285625: (cell type enhanced, 2.2 nCPM)
- OR11H4: (cell type enhanced, 1.1 nCPM)
- LRATD2: (cell type enhanced, 84.1 nCPM)
- DUS4L-BCAP29: (cell type enhanced, 1.1 nCPM)
- ENSG00000267952: (cell type enhanced, 2.2 nCPM)
- MUC1: (cell type enhanced, 137.6 nCPM)
- C16orf89: (cell type enhanced, 140.9 nCPM)
- MMEL1: (cell type enhanced, 20.7 nCPM)
- TRIM48 (tripartite motif containing 48): (cell type enhanced, 1.1 nCPM)
- DNAJC22: (cell type enhanced, 26.2 nCPM)
- JTB: (cell type enhanced, 208.6 nCPM)
- NR2F2 (nuclear receptor subfamily 2 group F member 2): (cell type enhanced, 412.8 nCPM)
- PELO: (group enriched, 2.2 nCPM)
- CHAC1: (cell type enhanced, 24.0 nCPM)
- LRRC17: (cell type enhanced, 146.3 nCPM)
- INO80C: (cell type enhanced, 28.4 nCPM)
- FXYD3: (cell type enhanced, 16.4 nCPM)
- STC1: (cell type enhanced, 80.8 nCPM)
- NUPR1: (cell type enhanced, 65.5 nCPM)
- XAB2: (cell type enhanced, 148.5 nCPM)
- ERO1B: (cell type enhanced, 323.2 nCPM)
- C14orf180: (cell type enhanced, 2.2 nCPM)
- IMPDH2: (cell type enhanced, 44.8 nCPM)
- DHPS: (cell type enhanced, 27.3 nCPM)
- MT1E: (cell type enhanced, 6249.8 nCPM)
- SULT1C3 (sulfotransferase family 1C member 3): (cell type enhanced, 2.2 nCPM)
- LY6G5C: (cell type enhanced, 2.2 nCPM)
- RDH5: (cell type enhanced, 3.3 nCPM)
- GATA6: (cell type enhanced, 156.2 nCPM)
- CDC42EP1 (CDC42 effector protein 1): (cell type enhanced, 132.1 nCPM)
- ZSCAN26: (cell type enhanced, 1.1 nCPM)
- CCKAR: (group enriched, 31.7 nCPM)
- ARHGAP11B: (cell type enhanced, 1.1 nCPM)
- IL33: (cell type enhanced, 76.4 nCPM)
- C9orf152: (cell type enhanced, 103.7 nCPM)
- SSR4: (cell type enhanced, 2476.8 nCPM)
